# SUPT3H (SPT3 homolog, SAGA and STAGA complex component)

Organism: Homo sapiens
Source: TFLink, small-scale evidence

Targets (1):
- NEDD4L (NEDD4 like E3 ubiquitin protein ligase): inferred by curator [TRRUST]; PMID 8649367, 29087512
